# regulation of mrna splicing, via spliceosome

Organism: Homo sapiens
Source: Harmonizome dataset GO Biological Process Annotations
Set type: biological process
Association: gene-biological process associations from curated gene annotations
Measurement: association by literature curation

Any process that modulates the frequency, rate or extent of mRNA splicing via a spliceosomal mechanism. (Gene Ontology, GO_0048024)

Genes (57):
RBM25, SRRM4, SRSF9, CELF4, DAZAP1, RBFOX3, RBM5, PTBP1, HMX2, CELF3, THRAP3, RBM11, SRSF12, TRA2B, C1QBP, MAGOH, MBNL1, SFSWAP, SRPK1, CELF6, CWC22, SNW1, RBM15B, DDX5, WTAP,
JMJD6, RBMX, SAP18, OBI1, SRSF4, SRSF1, RBM8A, PTBP3, SRSF6, SLC39A5, RBM4, ZFP64, SF3B4, HSPA8, NSRP1, MYOD1, RBM42, PRPF19, SRSF10, U2AF2, SRPK2, DYRK1A, SNRNP70, RBFOX2, LMNTD2,
MBNL2, RNPS1, TIA1, HNRNPA2B1, SRSF7, RBMY1A1, SF3A1

Link: http://amigo.geneontology.org/amigo/term/GO:0048024
